frizzled binding
Gallus gallus, Gene Ontology annotations

Binding to a frizzled (fz) receptor.

Identifier: GO:0005109
Synonyms: fz binding
Parent terms: is a G protein-coupled receptor binding
Aspect: molecular function
Evidence codes: IBA biological aspect of ancestor; IEA electronic annotation; IPI physical interaction

Genes annotated directly (1):
- WNT2B (Wnt family member 2B): enables, IPI with UniProtKB:Q13467 PMID:12490564; IBA

Genes annotated directly: enables, IBA; IEA (6):
DVL1 NDP RNF43 RSPO3 WNT2 ZNRF3

Genes annotated directly: enables, IEA (10):
SDCBP, MYOC, FZD1, FZD7, MAGI3, CTHRC1, TMED2, LRP6, SFRP1, GOPC

Genes annotated directly: enables, IBA (13):
DVL2, RNF215, WNT11, WNT11B, WNT3A, WNT4, WNT5B, WNT6, WNT7B, WNT8A, WNT8B, WNT9A, WNT9B
